# rno-miR-6216

Organism: Rattus norvegicus
Source: miRDB v6.0
Method: targets predicted by MirTarget, scored from 50 to 100; a score above 80 is most likely real

Predicted targets, score 80 to 90 (137):
Adamts15, Adcyap1, Akap10, Akap9, Akr1d1, Atp1b4, Atp6v1a, Azin1, Bmp5, C1h9orf40, Caap1, Ccng2, Ccnl1, Cd81, Cdkn1b, Cdyl2, Cggbp1, Chst14, Cks2, Cldn1, Clstn1, Cnot6l, Col1a1, Ctdsp1, Cwc25,
Cyria, Cyssl1, Dcaf5, Ddx10, Ddx19a, Dennd2c, Donson, Dtd1, Egr2, Eif2b5, Elapor2, Erlec1, Fam43a, Fbxo9, Fem1c, Foxg1, Fstl5, Gabarapl2, Gdf11, Gemin6, Gfra2, Gls, Gmnn, Gpm6a, Gpr22,
Hace1, Hectd2, Hexim1, Hmcn1, Hnrnpr, Hoxd3, Hps3, Hsp90b1, Hspa14, Hsph1, Igfbp1, Jmjd1c, Jrkl, Kbtbd2, Kctd5, Kdm3a, Kitlg, Lats1, Lin54, Lrat, Lratd1, Lrif1, Luc7l3, Marf1, Mmp11,
Mpeg1, Mycn, Ndrg4, Nfat5, Nipa1, Nr1d2, Nus1, Pcdh19, Phf13, Phf20l1, Pip4k2a, Pip4p1, Pitx2, Pkp1, Plcb4, Polr3e, Ppm1k, Ppp6r3, Prdm1, Prom1, Psph, Rab6b, Rbm20, Rbm5, Rev3l,
Rnf111, Rnf144b, Robo2, Rp2, Samd4a, Sbk2, Senp7, Ska2, Slc27a5, Slc35e1, Slc38a2, Slc44a1, Slc8a1, Slit3, Spink5, Spry4, St3gal6, Stard8, Stn1, Stxbp3, Syngr3, Synj1, Timm10, Tmpo, Twist2,
Uba2, Ube2b, Ube2d2, Ube2e3, Ubtf, Usp34, Wdr37, Wee1, Zfp322a, Zfp563, Zfp689, Zic4

Predicted targets, score 90 to 100 (80):
- Nedd1 (NEDD1 gamma-tubulin ring complex targeting factor)
- Nova1 (NOVA alternative splicing regulator 1)
- Pnrc1 (proline-rich nuclear receptor coactivator 1)
- Rai1 (retinoic acid induced 1)
- Agfg1 (ArfGAP with FG repeats 1)
- Pxk (PX domain containing serine/threonine kinase like)
- Trappc6b (trafficking protein particle complex subunit 6B)
- Gabrb3 (gamma-aminobutyric acid type A receptor subunit beta 3)
- Ube2h (ubiquitin-conjugating enzyme E2H)
- Taf1 (TATA-box binding protein associated factor 1)
- Marchf6 (membrane associated ring-CH-type finger 6)
- Tgfbr1 (transforming growth factor, beta receptor 1)
- Pum2 (pumilio RNA-binding family member 2)
- Dhx36 (DEAH-box helicase 36)
- Vkorc1l1 (vitamin K epoxide reductase complex subunit 1L1)
- Gucy1b1 (guanylate cyclase 1 soluble subunit beta 1)
- Cngb3 (cyclic nucleotide gated channel subunit beta 3)
- Mmd (monocyte to macrophage differentiation-associated)
- Tead3 (TEA domain transcription factor 3)
- Bicra (BRD4 interacting chromatin remodeling complex associated protein)
- Naa15 (N(alpha)-acetyltransferase 15, NatA auxiliary subunit)
- Denr (density regulated reinitiation and release factor)
- Ccnb2 (cyclin B2)
- Tsc22d2 (TSC22 domain family, member 2)
- Ccnt2 (cyclin T2)
- Klhl9 (kelch-like family member 9)
- Ash1l (ASH1 like histone lysine methyltransferase)
- Wdfy3 (WD repeat and FYVE domain containing 3)
- Ankrd44 (ankyrin repeat domain 44)
- F3 (coagulation factor III, tissue factor)
- Pcdh17 (protocadherin 17)
- Thbs2 (thrombospondin 2)
- Paip1 (poly(A) binding protein interacting protein 1)
- St7 (suppression of tumorigenicity 7)
- Shank2 (SH3 and multiple ankyrin repeat domains 2)
- Elk4 (ETS transcription factor ELK4)
- Rab9a (RAB9A, member RAS oncogene family)
- Prr5l (proline rich 5 like)
- Gnpnat1 (glucosamine-phosphate N-acetyltransferase 1)
- Ect2 (epithelial cell transforming 2)
- Prkaa1 (protein kinase AMP-activated catalytic subunit alpha 1)
- Adam2 (ADAM metallopeptidase domain 2)
- Grid2 (glutamate ionotropic receptor delta type subunit 2)
- Rbbp5 (RB binding protein 5, histone lysine methyltransferase complex subunit)
- Mef2a (myocyte enhancer factor 2a)
- Ptpn4 (protein tyrosine phosphatase, non-receptor type 4)
- Slc6a19 (solute carrier family 6 member 19)
- Aak1 (AP2 associated kinase 1)
- Birc6 (baculoviral IAP repeat-containing 6)
- Zc3h7b (zinc finger CCCH-type containing 7B)
- Tent4b (terminal nucleotidyltransferase 4B)
- Abcd3 (ATP binding cassette subfamily D member 3)
- Smim13 (small integral membrane protein 13)
- Cdc14a (cell division cycle 14A)
- Dnajc27 (DnaJ heat shock protein family (Hsp40) member C27)
- Rbfox1 (RNA binding fox-1 homolog 1)
- Zcchc24 (zinc finger CCHC-type containing 24)
- Erp44 (endoplasmic reticulum protein 44)
- Tmtc3 (transmembrane O-mannosyltransferase targeting cadherins 3)
- Extl3 (exostosin-like glycosyltransferase 3)
- Nr4a1 (nuclear receptor subfamily 4, group A, member 1)
- Pde3b (phosphodiesterase 3B)
- Tcf7l2 (transcription factor 7 like 2)
- Mon2 (MON2 regulator of endosome-to-Golgi trafficking)
- Epha5 (EPH receptor A5)
- Dcun1d4 (defective in cullin neddylation 1 domain containing 4)
- Mef2d (myocyte enhancer factor 2D)
- Map3k8 (mitogen-activated protein kinase kinase kinase 8)
- Klf6 (KLF transcription factor 6)
- Ptprr (protein tyrosine phosphatase, receptor type, R)
- Xpo4 (exportin 4)
- Grb2 (growth factor receptor bound protein 2)
- Tmx4 (thioredoxin-related transmembrane protein 4)
- Tbx22 (T-box transcription factor 22)
- Tank (TRAF family member-associated NFKB activator)
- Daam1 (dishevelled associated activator of morphogenesis 1)
- Raph1 (Ras association (RalGDS/AF-6) and pleckstrin homology domains 1)
- Hacd3 (3-hydroxyacyl-CoA dehydratase 3)
- Cnot7 (CCR4-NOT transcription complex, subunit 7)
- Kcnh5 (potassium voltage-gated channel subfamily H member 5)

Transcript models since retired from RefSeq, score 80 or more (3):
NM_001108083 NM_001106690 NM_001107868
